Organism: Homo sapiens
Source: miEAA, miRTarBase mature

microRNAs (1):
- hsa-miR-34a-5p

microRNA set: Crtc1
